Phenotype: epithelial cell
Species: Drosophila melanogaster
Database: FlyBase phenotype annotations (phenotypic class, or the anatomical structure affected)
Description: Cell that has as its part a cytoskeleton that allows for tight cell to cell contact and which has apical-basal cell polarity.
Identifier: FBbt:00000124
Parent terms: is a somatic cell; part of epithelium
Child terms with annotated genes: tracheocyte (28); enteroendocrine cell (21); enterocyte (32); epidermal cell (120); adult epithelial cell (390); larval epithelial cell (45)
Further genes annotated only to more specific terms: 519

Genes whose perturbation gives this phenotype (23):
- aPKC (atypical protein kinase C): aPKC<as4> (embryonic stage, drug conditional) PMID:30635282; aPKC<k06403> PMID:10995441
- arm (armadillo): arm<3> PMID:15479740; arm<4> (somatic clone) PMID:16129787
- bark (bark beetle): bark<L200> (P-stage, somatic clone) PMID:38305711; bark<L200> (somatic clone) PMID:29706514
- baz (bazooka): baz<4> (germline clone) PMID:10995441
- Col4a1 (Collagen type IV alpha 1): Col4a1<DTS-L3> (progressive, heat sensitive) PMID:27077087
- cold (coiled): cold<f05607> (P-stage, somatic clone) PMID:38305711
- crb (crumbs): crb<11A2> PMID:12510194; crb<11A22> (embryonic stage) PMID:28219947
- dlg1 (discs large 1): dlg1<14> (P-stage) PMID:26886796; dlg1<14> (germline clone) PMID:11117748
- Gli (Gliotactin): Gli<dv3> (P-stage, somatic clone) PMID:38305711; Gli<AE2Δ45> PMID:12782681; Gli<dv3> (P-stage) PMID:26886796
- l(2)gl (lethal (2) giant larvae): l(2)gl<4> (pupal stage, somatic clone - tissue specific) PMID:34493070; l(2)gl<01433> PMID:12510193; l(2)gl<4w3> (somatic clone) PMID:12725738; 3 more
- mud (mushroom body defect): mud<f01205> (P-stage) PMID:26886796
- nrv2 (nervana 2): nrv2<k13315> (somatic clone) PMID:29706514; nrv2<k13315> (P-stage, somatic clone) PMID:38305711
- PDZ-GEF (PDZ domain-containing guanine nucleotide exchange factor): PDZ-GEF<k13720> (embryonic stage) PMID:17846121
- pim (pimples): pim<IL> PMID:15671062
- Pten (Phosphatase and tensin homolog): Pten<1> (pupal stage, somatic clone) PMID:23707736
- RhoGEF2 (Rho guanine nucleotide exchange factor 2): RhoGEF2<1.1> PMID:16123312
- Rok (Rho kinase): Rok<unspecified> PMID:16123312
- run (runt): run<3> (embryonic stage 6) PMID:32169160
- scrib (scribble): scrib<1> PMID:14681682; scrib<673> PMID:15611336; scrib<unspecified> (embryonic stage) PMID:10688207
- sdt (stardust): sdt<XP> (embryonic stage) PMID:28219947
- shg (shotgun): shg<g119> PMID:15479740; shg<k03401> PMID:16129787; shg<ASSA.GFP> (embryonic stage) PMID:28219947; 4 more
- tsl (torso-like): tsl<Δ> (embryonic stage, maternal effect, ventral) PMID:28495958
- Vps2 (Vacuolar protein sorting 2): Vps2<2> (somatic clone - Minute background, third instar larval stage) PMID:23676709
